# Rapacuronium bromide

Organism: Homo sapiens
Source: DSigDB
Evidence: approved drug, PubChem bioassay activity

Targets (5):
- CHRNA1 (cholinergic receptor nicotinic alpha 1 subunit)
- CHRNB1 (cholinergic receptor nicotinic beta 1 subunit)
- CHRND (cholinergic receptor nicotinic delta subunit)
- CHRNE (cholinergic receptor nicotinic epsilon subunit)
- CHRNG (cholinergic receptor nicotinic gamma subunit)
